Relations of Homo sapiens NANOG in curated interaction databases, through Pathway Commons

NANOG interacts with ACACB (BioGRID) [PMID 26687479]; ACOT9 (BioGRID) [PMID 26687479]; AKAP8L (BioGRID) [PMID 26687479]; AKAP9 (BioGRID) [PMID 26687479]; ALYREF (BioGRID) [PMID 26687479]; AMZ2 (BioGRID) [PMID 26687479]; ANAPC4 (BioGRID) [PMID 26687479]; ANGEL2 (BioGRID) [PMID 26687479]; ARAF (BioGRID) [PMID 30595535]; ARGLU1 (BioGRID) [PMID 26687479]; ARID1B (BioGRID) [PMID 26687479]; ARID3A (BioGRID) [PMID 26687479]; ARID3B (BioGRID) [PMID 26687479]; ARNT (BioGRID) [PMID 34592152]; BACH1 (BioGRID) [PMID 30891497]; BAG2 (BioGRID) [PMID 26687479]; BCLAF1 (BioGRID) [PMID 26687479]; BMI1 (BioGRID) [PMID 26687479]; BRAF (BioGRID) [PMID 30595535]; CBX2 (BioGRID) [PMID 26687479]; CCAR2 (BioGRID) [PMID 26687479]; CCDC86 (BioGRID) [PMID 26687479]; CDAN1 (BioGRID) [PMID 26687479]; CDC73 (BioGRID) [PMID 26687479]; CDK2AP1 (BioGRID) [PMID 26687479].
NANOG interacts with CECR2 (BioGRID) [PMID 26687479]; CENPF (BioGRID) [PMID 26687479]; CFAP20 (BioGRID) [PMID 26687479]; CFL2 (BioGRID) [PMID 26687479]; CHERP (BioGRID) [PMID 26687479]; CIRBP (BioGRID) [PMID 26687479]; CLIP1 (BioGRID) [PMID 26687479]; COLGALT1 (BioGRID) [PMID 26687479]; CRBN (BioGRID) [PMID 26687479]; CSNK2A1 (BioGRID) [PMID 26687479]; CUL3 (BioGRID) [PMID 30595538]; CUL4A (BioGRID) [PMID 26687479]; DDB1 (BioGRID) [PMID 26687479]; DDX20 (BioGRID) [PMID 26687479]; DDX24 (BioGRID) [PMID 26687479]; DHCR24 (BioGRID) [PMID 26687479]; DNAJA3 (BioGRID) [PMID 26687479]; DNTTIP1 (BioGRID) [PMID 26687479]; DPY30 (BioGRID) [PMID 26687479]; ECPAS (BioGRID) [PMID 26687479]; EDF1 (BioGRID) [PMID 26687479]; EIF3D (BioGRID) [PMID 26687479]; ELOC (BioGRID) [PMID 26687479]; ELP3 (BioGRID) [PMID 26687479]; EMG1 (BioGRID) [PMID 26687479].
NANOG interacts with EP300 (BioGRID) [PMID 23708658]; EP400 (BioGRID) [PMID 26687479]; ERBB3 (BioGRID) [PMID 26687479]; ERC1 (BioGRID) [PMID 26687479]; ERCC8 (BioGRID) [PMID 26687479]; EXOSC10 (BioGRID) [PMID 26687479]; FBXO11 (BioGRID) [PMID 26687479]; FBXW8 (BioGRID) [PMID 30809310]; GANAB (BioGRID) [PMID 26687479]; GPATCH8 (BioGRID) [PMID 26687479]; GPS2 (BioGRID) [PMID 26687479]; GTF3C3 (BioGRID) [PMID 26687479]; GTF3C4 (BioGRID) [PMID 26687479]; H3C13 (BioGRID) [PMID 26687479]; H3C14 (BioGRID) [PMID 26687479]; H3C15 (BioGRID) [PMID 26687479]; HASPIN (BioGRID) [PMID 26687479]; HDHD5 (BioGRID) [PMID 26687479]; HDX (BioGRID) [PMID 26687479]; HIF1A (BioGRID) [PMID 34592152]; HLTF (BioGRID) [PMID 26687479]; HMGA1 (BioGRID) [PMID 26687479]; HNRNPDL (BioGRID) [PMID 26687479]; HNRNPH2 (BioGRID) [PMID 26687479]; HNRNPUL2 (BioGRID) [PMID 26687479].
NANOG interacts with HRG (BioGRID) [PMID 26687479]; HSPA8 (BioGRID) [PMID 26687479]; HSPA9 (BioGRID) [PMID 26687479]; HUWE1 (BioGRID) [PMID 26687479]; IBTK (BioGRID) [PMID 26687479]; IFNA10 (IntAct) [PMID 33179750]; ILF2 (BioGRID) [PMID 26687479]; ING1 (BioGRID) [PMID 26687479]; ING2 (BioGRID) [PMID 26687479]; IPO8 (BioGRID) [PMID 26687479]; ITPR3 (BioGRID) [PMID 26687479]; JARID2 (BioGRID) [PMID 26687479]; KDM2B (BioGRID) [PMID 26687479]; KHSRP (BioGRID) [PMID 26687479]; KIAA1549 (BioGRID) [PMID 30595535]; KIF20B (BioGRID) [PMID 26687479]; KLHL22 (BioGRID) [PMID 30595535]; KPNA2 (IntAct) [PMID 25702638]; L1TD1 (IntAct) [PMID 25702638]; LEMD3 (BioGRID) [PMID 26687479]; LETMD1 (BioGRID) [PMID 26687479]; LIN28A (IntAct) [PMID 25702638]; LUC7L (BioGRID) [PMID 26687479]; MAGED1 (BioGRID) [PMID 26687479]; MBD3 (BioGRID) [PMID 26687479].
NANOG interacts with MCCC2 (BioGRID) [PMID 26687479]; MCM2 (BioGRID) [PMID 26687479]; MED12 (BioGRID) [PMID 19036726]; MLF2 (BioGRID) [PMID 26687479]; MRE11 (BioGRID) [PMID 26687479]; MRPL37 (BioGRID) [PMID 26687479]; MRPL49 (BioGRID) [PMID 26687479]; MRPL9 (BioGRID) [PMID 26687479]; MRPS31 (BioGRID) [PMID 26687479]; MRPS35 (BioGRID) [PMID 26687479]; MRPS6 (BioGRID) [PMID 26687479]; MTA1 (BioGRID) [PMID 26687479]; MTA2 (BioGRID) [PMID 26687479]; MTA3 (BioGRID) [PMID 26687479]; MUC16 (BioGRID) [PMID 26687479]; MUTYH (BioGRID) [PMID 26687479]; NAA50 (BioGRID) [PMID 26687479]; NBN (BioGRID) [PMID 26687479]; NCAPD2 (BioGRID) [PMID 26687479]; NCAPD3 (BioGRID) [PMID 26687479]; NCOR2 (BioGRID) [PMID 26687479]; NDUFS3 (BioGRID) [PMID 26687479]; NOP58 (BioGRID) [PMID 26687479]; NSF (BioGRID) [PMID 26687479]; OTX2 (BioGRID) [PMID 26687479].
NANOG interacts with PARP1 (IntAct) [PMID 25702638]; PAXIP1 (BioGRID) [PMID 26687479]; PBRM1 (BioGRID) [PMID 26687479]; PCDH15 (BioGRID) [PMID 26687479]; PCGF1 (BioGRID) [PMID 26687479]; PCGF2 (BioGRID) [PMID 26687479]; PCMT1 (BioGRID) [PMID 26687479]; PCMTD1 (BioGRID) [PMID 26687479]; PCMTD2 (BioGRID) [PMID 26687479]; PDCD7 (BioGRID) [PMID 26687479]; PDE6A (BioGRID) [PMID 26687479]; PDPR (BioGRID) [PMID 26687479]; PEG10 (BioGRID) [PMID 26687479]; PHC1 (BioGRID) [PMID 26687479]; PIN1 (BioGRID) [PMID 30595538]; POU5F1 (IntAct) [PMID 20505756, 25702638]; PPOX (BioGRID) [PMID 26687479]; PPP2R3A (BioGRID) [PMID 26687479]; PPP2R5E (BioGRID) [PMID 26687479]; PRAM1 (BioGRID) [PMID 26687479]; PRC1 (BioGRID) [PMID 26687479]; PRDM14 (BioGRID) [PMID 26687479]; PRKCE (BioGRID) [PMID 23708658]; PRPF38B (BioGRID) [PMID 26687479]; PSMD2 (BioGRID) [PMID 26687479].
NANOG interacts with PTCD3 (BioGRID) [PMID 26687479]; PTPN12 (BioGRID) [PMID 26687479]; RAB13 (BioGRID) [PMID 26687479]; RACK1 (BioGRID) [PMID 30809310]; RAD23B (BioGRID) [PMID 26687479]; RAD52 (BioGRID) [PMID 26687479]; RAF1 (BioGRID) [PMID 30595535]; RB1CC1 (BioGRID) [PMID 26687479]; RBBP5 (BioGRID) [PMID 26687479]; RBM17 (BioGRID) [PMID 26687479]; RBM4 (BioGRID) [PMID 26687479]; RBPMS (BioGRID) [PMID 27107012]; RESF1 (BioGRID) [PMID 26687479]; RHOXF2 (IntAct/BioGRID) [PMID 20211142]; RNF2 (BioGRID) [PMID 26687479]; RPE (BioGRID) [PMID 26687479]; RPL38 (BioGRID) [PMID 26687479]; RRP12 (BioGRID) [PMID 26687479]; RTCB (BioGRID) [PMID 26687479]; RUNX3 (BioGRID) [PMID 26687479]; SALL1 (BioGRID) [PMID 26687479]; SALL2 (BioGRID) [PMID 26687479]; SALL3 (BioGRID) [PMID 26687479]; SALL4 (BioGRID) [PMID 19060217, 26687479]; SAMD4B (BioGRID) [PMID 26687479].
NANOG interacts with SAP130 (BioGRID) [PMID 26687479]; SASS6 (BioGRID) [PMID 26687479]; SATB2 (BioGRID) [PMID 26687479]; SCAF11 (BioGRID) [PMID 26687479]; SIN3A (BioGRID) [PMID 26687479]; SINHCAF (BioGRID) [PMID 26687479]; SIPA1L2 (BioGRID) [PMID 26687479]; SMAD4 (BioGRID) [PMID 26687479]; SMARCA1 (BioGRID) [PMID 26687479]; SMC3 (BioGRID) [PMID 26687479]; SNRPB (BioGRID) [PMID 26687479]; SOX2 (IntAct/BioGRID) [PMID 25702638, 26687479]; SOX21 (BioGRID) [PMID 26687479]; SPECC1 (BioGRID) [PMID 26687479]; SPOP (BioGRID) [PMID 26687479, 30595535, 30595538, 31624231]; SQSTM1 (BioGRID) [PMID 35311460]; SSBP3 (BioGRID) [PMID 26687479]; SUGP1 (BioGRID) [PMID 26687479]; SUPT16H (BioGRID) [PMID 26687479]; SUZ12 (BioGRID) [PMID 26687479]; SYF2 (BioGRID) [PMID 26687479]; TBL1X (BioGRID) [PMID 26687479]; TCF20 (BioGRID) [PMID 26687479]; TCF4 (BioGRID) [PMID 26687479]; TCF7L1 (BioGRID) [PMID 26687479].
NANOG interacts with TEAD2 (BioGRID) [PMID 26687479]; TENT2 (BioGRID) [PMID 26687479]; TFB2M (BioGRID) [PMID 26687479]; TIA1 (BioGRID) [PMID 26687479]; TIAL1 (BioGRID) [PMID 26687479]; TNFAIP1 (BioGRID) [PMID 30595535]; TOR3A (BioGRID) [PMID 26687479]; TP53BP1 (BioGRID) [PMID 26687479]; TPI1 (BioGRID) [PMID 26687479]; TPP2 (BioGRID) [PMID 26687479]; TRAPPC5 (BioGRID) [PMID 26687479]; TRERF1 (BioGRID) [PMID 26687479]; TRIM21 (BioGRID) [PMID 26687479]; TRIM24 (BioGRID) [PMID 26687479]; TRIM33 (BioGRID) [PMID 26687479]; TRMT6 (BioGRID) [PMID 26687479]; TRMT61A (BioGRID) [PMID 26687479]; TRPM1 (BioGRID) [PMID 26687479]; TUBA1A (BioGRID) [PMID 26687479]; TUBB (BioGRID) [PMID 26687479]; TUBGCP3 (BioGRID) [PMID 26687479]; TWF2 (BioGRID) [PMID 26687479]; TXN (BioGRID) [PMID 26687479]; TXNL4A (BioGRID) [PMID 26687479]; USP21 (BioGRID) [PMID 27886188, 27956178, 29263902, 30809310].
NANOG interacts with USP34 (BioGRID) [PMID 26687479]; USP42 (BioGRID) [PMID 26687479]; USP7 (BioGRID) [PMID 26687479]; USP9X (BioGRID) [PMID 26687479, 34592152]; VRTN (BioGRID) [PMID 26687479]; WT1 (BioGRID) [PMID 26687479]; WTAP (BioGRID) [PMID 29489750]; XRCC5 (BioGRID) [PMID 26687479]; YEATS2 (BioGRID) [PMID 26687479]; ZCCHC3 (BioGRID) [PMID 26687479]; ZGPAT (BioGRID) [PMID 26687479]; ZIC2 (BioGRID) [PMID 26687479]; ZIC3 (BioGRID) [PMID 26687479]; ZMIZ1 (BioGRID) [PMID 26687479]; ZNF157 (BioGRID) [PMID 26687479]; ZNF281 (BioGRID) [PMID 18757296, 26687479]; ZNF467 (BioGRID) [PMID 26687479]; ZNF524 (BioGRID) [PMID 26687479]; ZNF609 (BioGRID) [PMID 26687479]; ZNF865 (BioGRID) [PMID 26687479].
NANOG is in a complex with GJB2 (CORUM) [PMID 29422613]; PTK2 (CORUM) [PMID 29422613].